Disease: lens disease
Species: Mus musculus
Database: Alliance of Genome Resources disease annotations
Description: An eye disease that affects the lens of the eye, which is the transparent disc that focuses light to the photosensors in the back of the eye.
Identifier: DOID:110
Synonyms: lens diseases
Parent terms: is a eye disease
Child terms with annotated genes: lens subluxation (4); cataract (167); Aphakia (1)
Evidence codes: IEA electronic annotation; TAS traceable author statement

Associated genes (2):
- Adamtsl4 (ADAMTS-like 4): implicated, TAS (Adamtsl4<tvrm267>) PMID:26405179
- Foxe3 (forkhead box E3): implicated via orthology, IEA based on FOXE3 (Hsa)

Further genes annotated to more specific terms (169):
Gclc, Crygb, Rbm24, Jam3, Tbc1d20, Mthfr, Idc, Lemd3, Gja8, Inpp5k, Agk, Cryaa, Xdh, Gstm2, Hycc2, Nat2, Nat1, Fgf2, Crygc, Gstm1, Ogg1, Unc45b, Apo, Dkc1, Slc9a1,
Dnase2b, Alm, Ints1, Mir184, Gfer, Crygd, Crim1, Asph, Cat, Sirt1, Nhs, Pax6, Xrcc1, Pik3c2a, Tiam2, Atm, Fto, Cryga, Hspa1b, Cat4, Adam10, Casp3, Pikfyve, Bfsp2, Pon1,
Gcnt2, Sod1, Slc45a2, Ccs, Cryab, Cryba2, Coc, Map2k1, Gstm6, Xylt2, Sipa1l3, Epg5, Mt2, Akr1b1, Crybb2, Fdft1, Psmc3, Fas, Wfs1, Slc25a31, Nuca, Cryba1, Itm2b, Apoca, Tcm,
Vps13b, Sil1, Far1, G6pdx, Slc16a12, Cdkn1b, Opa3, Crybb1, Slc25a5, Cat2, Cryge, Srd5a3, Lim2, Fyco1, Rab3gap2, Pgrmc1, Gstp3, Clpb, Tdrd7, Slc2a3, Lemd2, Tkfc, Crygf, Bfsp1, Hspb6,
Ctdp1, Med27, Rab18, Ipo13, Epha2, Pitx3, Gsr, Cryba4, Hycc1, Lss, Fbn1, Gja3, Nat3, Nfe2l2, Brca2, Sord, Slc33a1, Anxa1, Col11a1, Wrn, Gls, Gstm3, Cck, Mmp3, Gstp2,
Il18, Crybb3, Mip, Maf, Ccw, G6pd2, Hspg2, Casp9, Hsf4, Gstp1, Timm29, Gemin4, Nr3c1, Gstt1, Ftl1, B2m, Ercc1, Trpm3, Galt, Chmp4b, Tiam1, Pank4, Hspb2, Bcor, Dnmbp,
Abhd12, Crygs, Vim, Cth, Enc, Ccl11, Ercc2, Iac, Supt7l, Nop10, P3h2, Rab3gap1, Ftl2-ps, Slc25a4, Gpx1, Aldh18a1, Galk1, Acc, Arl2
